Organism: Homo sapiens
Source: DisGeNET, all sources
Class: Disease or Syndrome

Score 0.3 or more (110):
- CRP (C-reactive protein)
- EDN1 (endothelin 1)
- PPARG (peroxisome proliferator activated receptor gamma)
- AGT (angiotensinogen)
- AGTR1 (angiotensin II receptor type 1)
- ACE (angiotensin I converting enzyme)
- HTR2B (5-hydroxytryptamine receptor 2B)
- NR3C2 (nuclear receptor subfamily 3 group C member 2)
- TNF (tumor necrosis factor)
- VWF (von Willebrand factor)
- ACACA (acetyl-CoA carboxylase alpha)
- ACADS (acyl-CoA dehydrogenase short chain)
- ACLY (ATP citrate lyase)
- ADRA2C (adrenoceptor alpha 2C)
- ADRB1 (adrenoceptor beta 1)
- ADRB3 (adrenoceptor beta 3)
- GRK2 (G protein-coupled receptor kinase 2)
- ALB (albumin)
- APCS (amyloid P component, serum)
- APOC1 (apolipoprotein C1)
- ATP1A3 (ATPase Na+/K+ transporting subunit alpha 3)
- ATP2A1 (ATPase sarcoplasmic/endoplasmic reticulum Ca2+ transporting 1)
- ATP2A2 (ATPase sarcoplasmic/endoplasmic reticulum Ca2+ transporting 2)
- AVP (arginine vasopressin)
- AVPR2 (arginine vasopressin receptor 2)
- CAT (catalase)
- CIDEA (cell death inducing DFFA like effector a)
- CS (citrate synthase)
- CSF2 (colony stimulating factor 2)
- CSF3 (colony stimulating factor 3)
- CCN2 (cellular communication network factor 2)
- CYBB (cytochrome b-245 beta chain)
- CFD (complement factor D)
- EDNRA (endothelin receptor type A)
- EDNRB (endothelin receptor type B)
- EPHX2 (epoxide hydrolase 2)
- FASN (fatty acid synthase)
- GATM (glycine amidinotransferase)
- GCG (glucagon)
- MSTN (myostatin)
- GPX4 (glutathione peroxidase 4)
- CXCL2 (C-X-C motif chemokine ligand 2)
- GSK3B (glycogen synthase kinase 3 beta)
- NRG1 (neuregulin 1)
- HIF1A (hypoxia inducible factor 1 subunit alpha)
- HMOX1 (heme oxygenase 1)
- HSPB1 (heat shock protein family B (small) member 1)
- IFNG (interferon gamma)
- IL1B (interleukin 1 beta)
- IL6 (interleukin 6)
- CXCL8 (C-X-C motif chemokine ligand 8)
- INS (insulin)
- ITGB1 (integrin subunit beta 1)
- NFE2L2 (NFE2 like bZIP transcription factor 2)
- NOS2 (nitric oxide synthase 2)
- NOS3 (nitric oxide synthase 3)
- NPPA (natriuretic peptide A)
- NPPB (natriuretic peptide B)
- NPR1 (natriuretic peptide receptor 1)
- OLR1 (oxidized low density lipoprotein receptor 1)
- PEBP1 (phosphatidylethanolamine binding protein 1)
- SERPINE1 (serpin family E member 1)
- PCK1 (phosphoenolpyruvate carboxykinase 1)
- PDGFRA (platelet derived growth factor receptor alpha)
- PDPK1 (3-phosphoinositide dependent protein kinase 1)
- PIK3CG (phosphatidylinositol-4,5-bisphosphate 3-kinase catalytic subunit gamma)
- PLAT (plasminogen activator, tissue type)
- POMC (proopiomelanocortin)
- PON1 (paraoxonase 1)
- PPP1R1A (protein phosphatase 1 regulatory inhibitor subunit 1A)
- PRKAR2B (protein kinase cAMP-dependent type II regulatory subunit beta)
- MAP2K7 (mitogen-activated protein kinase kinase 7)
- PRL (prolactin)
- PTH (parathyroid hormone)
- PTGS1 (prostaglandin-endoperoxide synthase 1)
- PTGS2 (prostaglandin-endoperoxide synthase 2)
- RAC1 (Rac family small GTPase 1)
- RBP4 (retinol binding protein 4)
- REN (renin)
- CCL2 (C-C motif chemokine ligand 2)
- SLC9A1 (solute carrier family 9 member A1)
- SOD1 (superoxide dismutase 1)
- SOD2 (superoxide dismutase 2)
- SOD3 (superoxide dismutase 3)
- SOX4 (SRY-box transcription factor 4)
- TLR2 (toll like receptor 2)
- TNFRSF1A (TNF receptor superfamily member 1A)
- TNNT2 (troponin T2, cardiac type)
- UCP1 (uncoupling protein 1)
- VEGFA (vascular endothelial growth factor A)
- XDH (xanthine dehydrogenase)
- NRIP1 (nuclear receptor interacting protein 1)
- ADIPOQ (adiponectin, C1Q and collagen domain containing)
- HAND2 (heart and neural crest derivatives expressed 2)
- ROCK2 (Rho associated coiled-coil containing protein kinase 2)
- GDF15 (growth differentiation factor 15)
- FBLN5 (fibulin 5)
- PPARGC1A (PPARG coactivator 1 alpha)
- DSTN (destrin, actin depolymerizing factor)
- SIRT1 (sirtuin 1)
- BAMBI (BMP and activin membrane bound inhibitor)
- NOX1 (NADPH oxidase 1)
- NOX4 (NADPH oxidase 4)
- GHRL (ghrelin and obestatin prepropeptide)
- RETN (resistin)
- TBX20 (T-box transcription factor 20)
- ELOVL6 (ELOVL fatty acid elongase 6)
- FIP1L1 (factor interacting with PAPOLA and CPSF1)
- KAT8 (lysine acetyltransferase 8)
- UCN2 (urocortin 2)

Score 0.1 to 0.3 (10):
- SCD (stearoyl-CoA desaturase)
- TP53 (tumor protein p53)
- TUBB (tubulin beta class I)
- ATRX (ATRX chromatin remodeler)
- BMPR2 (bone morphogenetic protein receptor type 2)
- DAXX (death domain associated protein)
- MYH7 (myosin heavy chain 7)
- SDHD (succinate dehydrogenase complex subunit D)
- TTN (titin)
- SELENON (selenoprotein N)

Score below 0.1, mostly text-mined (34):
- ATM (ATM serine/threonine kinase)
- CCR3 (C-C motif chemokine receptor 3)
- CCR8 (C-C motif chemokine receptor 8)
- CTF1 (cardiotrophin 1)
- EPAS1 (endothelial PAS domain protein 1)
- IGF1 (insulin like growth factor 1)
- IGF1R (insulin like growth factor 1 receptor)
- LRPAP1 (LDL receptor related protein associated protein 1)
- MAP4 (microtubule associated protein 4)
- MME (membrane metalloendopeptidase)
- MMP2 (matrix metallopeptidase 2)
- PAH (phenylalanine hydroxylase)
- RREB1 (ras responsive element binding protein 1)
- SLC16A1 (solute carrier family 16 member 1)
- TTR (transthyretin)
- CXCR4 (C-X-C motif chemokine receptor 4)
- SLC33A1 (solute carrier family 33 member 1)
- HDAC9 (histone deacetylase 9)
- POSTN (periostin)
- ADAMTS8 (ADAM metallopeptidase with thrombospondin type 1 motif 8)
- DDAH1 (dimethylarginine dimethylaminohydrolase 1)
- MCAT (malonyl-CoA-acyl carrier protein transacylase)
- WIPI1 (WD repeat domain, phosphoinositide interacting 1)
- USE1 (unconventional SNARE in the ER 1)
- UBE2Z (ubiquitin conjugating enzyme E2 Z)
- MCPH1 (microcephalin 1)
- COPD (Pulmonary disease, chronic obstructive, severe early-onset)
- MIR21 (microRNA 21)
- MIR223 (microRNA 223)
- MIR181D (microRNA 181d)
- MIR421 (microRNA 421)
- MIR625 (microRNA 625)
- MIR1233-1 (microRNA 1233-1)
- PGR-AS1 (PGR antisense RNA 1)

Disease: Heart Failure, Right-Sided
UMLS: C0235527
